Organism: Homo sapiens
Source: Harmonizome dataset HPO Gene-Disease Associations
Set type: phenotype
Association: gene-phenotype associations by mapping disease genes to disease phenotypes
Measurement: association by data aggregation

Genes (25):
- LMNA (lamin A/C)
- FOXF1 (forkhead box F1)
- WASHC5 (WASH complex subunit 5)
- RAPSN (receptor associated protein of the synapse)
- VANGL1 (VANGL planar cell polarity protein 1)
- SCARF2 (scavenger receptor class F member 2)
- SKIC3 (SKI3 subunit of superkiller complex)
- NSDHL (NAD(P) dependent 3-beta-hydroxysteroid dehydrogenase NSDHL)
- GJB2 (gap junction protein beta 2)
- POMP (proteasome maturation protein)
- FERMT1 (FERM domain containing kindlin 1)
- GLE1 (GLE1 RNA export mediator)
- DOK7 (docking protein 7)
- ZMPSTE24 (zinc metallopeptidase STE24)
- CHRNA1 (cholinergic receptor nicotinic alpha 1 subunit)
- HOXD13 (homeobox D13)
- WNT3 (Wnt family member 3)
- MKS1 (MKS transition zone complex subunit 1)
- POR (cytochrome p450 oxidoreductase)
- CHRND (cholinergic receptor nicotinic delta subunit)
- FANCB (FA complementation group B)
- GATA6 (GATA binding protein 6)
- CHRNG (cholinergic receptor nicotinic gamma subunit)
- CCDC22 (CCC complex scaffolding subunit CCDC22)
- PHGDH (phosphoglycerate dehydrogenase)

Gene list: abnormalities of placenta or umbilical cord
An abnormality of the placenta (the organ that connects the developing fetus to the uterine wall) or of the umbilical cord (the cord that connects the fetus to the placenta). (Human Phenotype Ontology, HP_0001194)
Link: http://compbio.charite.de/hpoweb/showterm?id=HP:0001194
